Organism: Homo sapiens
Source: Harmonizome dataset DisGeNET Gene-Disease Associations
Set type: disease
Association: gene-disease associations curated from genetic association studies
Measurement: genetic association by data aggregation from genome-wide association and other genetic association studies

Genes (17):
- DUSP2 (dual specificity phosphatase 2)
- CFLAR (CASP8 and FADD like apoptosis regulator)
- JCHAIN (joining chain of multimeric IgA and IgM)
- BCL6 (BCL6 transcription repressor)
- NOS2 (nitric oxide synthase 2)
- BORCS8-MEF2B (BORCS8-MEF2B readthrough)
- CCND1 (cyclin D1)
- GATA3 (GATA binding protein 3)
- MYC (MYC proto-oncogene, bHLH transcription factor)
- NPAT (nuclear protein, coactivator of histone transcription)
- JUNB (JunB proto-oncogene, AP-1 transcription factor subunit)
- TNFRSF8 (TNF receptor superfamily member 8)
- SGK1 (serum/glucocorticoid regulated kinase 1)
- MEF2B (myocyte enhancer factor 2B)
- AICDA (activation induced cytidine deaminase)
- NOS1 (nitric oxide synthase 1)
- IGH (immunoglobulin heavy locus)

Gene set: Childhood Nodular Lymphocyte Predominant Hodgkin Lymphoma
Link: https://www.disgenet.org/browser/0/1/0/C1332985
